Organism: Candida dubliniensis CD36
Source: Gene Ontology annotations
Aspect: biological process
Evidence codes: IEA electronic annotation

Genes annotated directly (1):
- CDC28 (cyclin-dependent serine/threonine-protein kinase): acts upstream of or within, IEA

GO term: regulation of linear element maturation
Any process that modulates the rate, frequency or extent of linear element maturation.
Identifier: GO:0062123
Parent terms: is a regulation of chromosome organization; is a regulation of linear element assembly
Regulates: regulates linear element maturation
